Compounds and their targets, DGIdb
Organism: Homo sapiens

OPC-14117: SFTPA1 (TTD)
rAAV1.tMCK.human-alpha-sarcoglycan: SGCA (TTD)
SGK1-INH: SGK1 (CIViC)
EMD638683: SGK1 (inhibitor; GuideToPharmacology)
PO-322: SGK1 (inhibitor; GuideToPharmacology)
COMPOUND 14N [PMID: 25589934]: SGK1 (inhibitor; GuideToPharmacology); SGK2 (inhibitor; GuideToPharmacology); SGK3 (inhibitor; GuideToPharmacology)
GSK650394: SGK2 (inhibitor; GuideToPharmacology); SGK1 (inhibitor; GuideToPharmacology)
COMPOUND 1J [PMID: 26314925]: SGMS1 (inhibitor; GuideToPharmacology)
COMPOUND D24 [PMID: 24374347]: SGMS2 (inhibitor; GuideToPharmacology)
SPHINGOMYELIN SYNTHASE 2 INHIBITOR 15W: SGMS2 (inhibitor; GuideToPharmacology); SGMS1 (inhibitor; GuideToPharmacology)
COMPOUND 31 [PMID: 24809814]: SGPL1 (inhibitor; GuideToPharmacology)
LX2931: SGPL1 (inhibitor; GuideToPharmacology, TTD)
SONEPCIZUMAB: SGPP1 (antibody; TALC); S1PR1 (TTD)
N-SULFOGLUCOSAMINE SULFOHYDROLASE RECOMBINANT: SGSH (TTD)
low density lipoprotein: SH2B1 (PharmGKB)
(+)-NEO-OLIVIL: SHBG (DTC)
ROBOTNIKININ: SHH (DTC)
SACROSIDASE: SI (PharmGKB)
OMIGAPIL: SIAH1 (TdgClinicalTrial); GAPDH (TTD, TdgClinicalTrial)
IL-37: SIGIRR (agonist; GuideToPharmacology)
MK-7110: SIGLEC10 (agonist; GuideToPharmacology)
LIRENTELIMAB: SIGLEC8 (inhibitor; ChEMBL)
Phenylpropylamine derivative 1: SIGMAR1 (TTD)
ADX N05: SIGMAR1 (TTD)
1,2,4-triazole derivative 4: SIGMAR1 (TTD)
Phenylpropylamine derivative 4: SIGMAR1 (TTD)
CUTAMESINE: SIGMAR1 (TTD)
1,2,4-triazole derivative 3: SIGMAR1 (TTD)
Aryl alkanolamine derivative 2: SIGMAR1 (TTD)
Phenylpropylamine derivative 2: SIGMAR1 (TTD)
Piperidine derivative 4: SIGMAR1 (TTD)
Pyrazole derivative 86: SIGMAR1 (TTD)
SSR-125329A: SIGMAR1 (TTD)
ANAVEX 1-41: SIGMAR1 (TTD)
Aryl alkanolamine derivative 1: SIGMAR1 (TTD)
Phenylpropylamine derivative 3: SIGMAR1 (TTD)
Phenylpropylamine derivative 5: SIGMAR1 (TTD)
SA-5845: SIGMAR1 (TTD)
IGMESINE: SIGMAR1 (TTD); SERPINA1 (TTD)
Piperazine derivative 7: SIGMAR1 (TTD); TMEM97 (TTD)
